regulation of secretion by cell (GO:1903530)
Danio rerio, FishEnrichr library GO Biological Process 2018

Set type: genes annotated to a Gene Ontology biological process

Genes (38):
- creb3l2 (cAMP responsive element binding protein 3 like 2)
- mctp1b (multiple C2 domains, transmembrane 1b)
- rab3b (RAB3B, member RAS oncogene family)
- rab10 (RAB10, member RAS oncogene family)
- rab15 (RAB15, member RAS oncogene family)
- stxbp5b (syntaxin binding protein 5b (tomosyn))
- cplx4b (complexin 4b)
- cplx4a (complexin 4a)
- llgl2 (LLGL scribble cell polarity complex component 2)
- zgc:162239 (zgc:162239)
- rab3ab (RAB3A, member RAS oncogene family, b)
- cplx2
- mctp2b (multiple C2 domains, transmembrane 2b)
- cplane2 (ciliogenesis and planar polarity effector 2)
- rhbdf1a (rhomboid 5 homolog 1a (Drosophila))
- stxbp5a (syntaxin binding protein 5a (tomosyn))
- rhbdf1b (rhomboid 5 homolog 1b (Drosophila))
- trpm7 (transient receptor potential cation channel, subfamily M, member 7)
- stxbp5l (syntaxin binding protein 5L)
- rab8b (RAB8B, member RAS oncogene family)
- si:ch211-81a5
- rab3c (RAB3C, member RAS oncogene family)
- cplx2a (complexin 2a)
- rab8a (RAB8A, member RAS oncogene family)
- LOC563082
- cplx3a (complexin 3a)
- rab3da (RAB3D, member RAS oncogene family, a)
- septin5b (septin 5b)
- cckar (cholecystokinin A receptor)
- llgl1 (LLGL scribble cell polarity complex component 1)
- mctp1a (multiple C2 domains, transmembrane 1a)
- rab3aa (RAB3A, member RAS oncogene family, a)
- cplx4c (complexin 4c)
- septin5a (septin 5a)
- septin4a (septin 4a)
- cplx3b (complexin 3b)
- rab3db (RAB3D, member RAS oncogene family, b)
- mctp2a (multiple C2 domains, transmembrane 2a)
